positive regulation of inner ear receptor cell differentiation
Rattus norvegicus, Gene Ontology annotations

Any process that activates or increases the frequency, rate or extent of inner ear receptor cell differentiation.

Identifier: GO:2000982
Synonyms: positive regulation of inner ear hair cell differentiation
Parent terms: is a positive regulation of mechanoreceptor differentiation; is a regulation of inner ear receptor cell differentiation
Regulates: positively regulates inner ear receptor cell differentiation
Child terms with annotated genes: positive regulation of inner ear auditory receptor cell differentiation (1)
Aspect: biological process
Evidence codes: IEA electronic annotation; ISO sequence orthology

Genes annotated directly (1):
- Atoh1 (atonal bHLH transcription factor 1): acts upstream of or within, ISO | involved in, IEA; ISO
